GO term: ubiquitin ligase complex
Species: Macaca mulatta
Database: Gene Ontology annotations
Description: A protein complex that includes a ubiquitin-protein ligase and enables ubiquitin protein ligase activity. The complex also contains other proteins that may confer substrate specificity on the complex.
Identifier: GO:0000151
Parent terms: is a intracellular protein-containing complex; is a transferase complex
Child terms with annotated genes: nuclear ubiquitin ligase complex (44); cytoplasmic ubiquitin ligase complex (14); cullin-RING ubiquitin ligase complex (228); HULC complex (4); GID complex (7); LUBAC complex (4); Rad6-Rad18 complex (1); BRE1 E3 ubiquitin ligase complex (2); Parkin-FBXW7-Cul1 ubiquitin ligase complex (3)
Aspect: cellular component
Evidence codes: IBA biological aspect of ancestor; IEA electronic annotation

Genes annotated directly: part of, IEA (45):
- A0A5F8A1N8
- ASB2 (ankyrin repeat and SOCS box containing 2)
- BRAP (BRCA1 associated protein)
- BRCC3 (BRCA1/BRCA2-containing complex subunit 3)
- CAND1 (cullin associated and neddylation dissociated 1)
- COMMD3 (COMM domain containing 3)
- DCUN1D1 (defective in cullin neddylation 1 domain containing 1)
- DYRK2 (dual specificity tyrosine phosphorylation regulated kinase 2)
- ELOB (elongin B)
- ELOC (elongin C)
- F6XRN0
- FBXL12 (F-box and leucine rich repeat protein 12)
- FBXO4 (F-box protein 4)
- FBXO7 (F-box protein 7)
- FBXO8 (F-box protein 8)
- GPR37 (G protein-coupled receptor 37)
- IKBKG (inhibitor of nuclear factor kappa B kinase regulatory subunit gamma)
- KCMF1 (potassium channel modulatory factor 1)
- MEGF8 (multiple EGF like domains 8)
- MIB2 (MIB E3 ubiquitin protein ligase 2)
- NEDD4 (NEDD4 E3 ubiquitin protein ligase)
- PPIL2 (peptidylprolyl isomerase like 2)
- PRPF19 (pre-mRNA processing factor 19)
- RCHY1 (ring finger and CHY zinc finger domain containing 1)
- RNF123 (ring finger protein 123)
- RNF168 (ring finger protein 168)
- RNF20 (ring finger protein 20)
- RNF40 (ring finger protein 40)
- RNF8 (ring finger protein 8)
- SMURF2 (SMAD specific E3 ubiquitin protein ligase 2)
- STUB1 (STIP1 homology and U-box containing protein 1)
- TIFA (TRAF interacting protein with forkhead associated domain)
- TOPORS (TOP1 binding arginine/serine rich protein, E3 ubiquitin ligase)
- TRAF2 (TNF receptor associated factor 2)
- TRAF6 (TNF receptor associated factor 6)
- TRIM27 (tripartite motif containing 27)
- UBE2J2 (ubiquitin conjugating enzyme E2 J2)
- UBE2N (ubiquitin conjugating enzyme E2 N)
- UBE4A (ubiquitination factor E4A)
- UBE4B (ubiquitination factor E4B)
- UBOX5 (U-box domain containing 5)
- UBR4 (ubiquitin protein ligase E3 component n-recognin 4)
- USP7 (ubiquitin specific peptidase 7)
- VHL (von Hippel-Lindau tumor suppressor)
- WDSUB1 (WD repeat, sterile alpha motif and U-box domain containing 1)

Genes annotated directly: part of, IEA; IBA (6):
- ASB1 (ankyrin repeat and SOCS box containing 1)
- RING1 (ring finger protein 1)
- RNF11 (ring finger protein 11)
- RNF2 (ring finger protein 2)
- UBAC1 (UBA domain containing 1)
- UBE3D (ubiquitin protein ligase E3D)

Genes annotated directly: part of, IBA (17):
- RNF217 (ring finger protein 217)
- ANKIB1 (ankyrin repeat and IBR domain containing 1)
- RNF19A (ring finger protein 19A, RBR E3 ubiquitin protein ligase)
- RNF14 (ring finger protein 14)
- ARIH2 (ariadne RBR E3 ubiquitin protein ligase 2)
- GID8 (GID complex subunit 8 homolog)
- A0A5F7ZAM3
- ABTB1 (ankyrin repeat and BTB domain containing 1)
- RNF144A (ring finger protein 144A)
- RNF19B (ring finger protein 19B)
- FEM1B (fem-1 homolog B)
- ARIH1 (ariadne RBR E3 ubiquitin protein ligase 1)
- FEM1C (fem-1 homolog C)
- LOC716637 (putative E3 ubiquitin-protein ligase RNF144A-A)
- AMFR (autocrine motility factor receptor)
- UBR3 (ubiquitin protein ligase E3 component n-recognin 3)
- RNF144B (ring finger protein 144B)

Genes annotated directly: part of, IBA; IEA (5):
- ASB12 (ankyrin repeat and SOCS box containing 12)
- PRKN (parkin RBR E3 ubiquitin protein ligase)
- TRAF7 (TNF receptor associated factor 7)
- UBR1 (ubiquitin protein ligase E3 component n-recognin 1)
- UBR2 (ubiquitin protein ligase E3 component n-recognin 2)

Further genes annotated to more specific terms (259):
A0A1D5R1M9, A0A5F7ZC55, A0A5F8A153, A0A5F8AGT0, AMBRA1, AMN1, ANAPC1, ANAPC10, ANAPC11, ANAPC13, ANAPC15, ANAPC16, ANAPC2, ANAPC4, ANAPC5, ANAPC7, ANKRD9, APPBP2, ARMC5, ARMC8, ASB10, ASB4, ASB7, BABAM2, BARD1,
BCOR, BMI1, BRCA1, BRCA2, BTRC, CACYBP, CBX2, CBX4, CBX6, CBX7, CBX8, CCIN, CCNF, CDC16, CDC20, CDC20B, CDC23, CDC26, CDC27, CDKN1B, CKS1B, CKS2, COMMD1, COP1, CRBN,
CUL1, CUL2, CUL3, CUL4A, CUL4B, CUL5, CUL7, CUL9, DCAF1, DCAF10, DCAF11, DCAF12, DCAF12L1, DCAF12L2, DCAF13, DCAF15, DCAF16, DCAF17, DCAF4, DCAF4L1, DCAF4L2, DCAF5, DCAF6, DCAF8, DCAF8L2,
DDA1, DDB1, DDB2, DET1, DMAC2, DTL, ENC1, ERCC8, ERLEC1, FAM8A1, FBH1, FBXL13, FBXL14, FBXL15, FBXL16, FBXL17, FBXL19, FBXL2, FBXL21, FBXL3, FBXL4, FBXL5, FBXL6, FBXL7, FBXL8,
FBXO11, FBXO15, FBXO17, FBXO2, FBXO22, FBXO24, FBXO25, FBXO3, FBXO31, FBXO32, FBXO39, FBXO42, FBXO44, FBXO45, FBXO46, FBXO48, FBXO6, FBXO9, FBXW11, FBXW4, FBXW5, FBXW7, FBXW8, FEM1A, FZR1,
GAN, GLMN, HDAC6, HERPUD1, IVNS1ABP, KBTBD12, KBTBD13, KBTBD2, KBTBD3, KBTBD6, KBTBD7, KBTBD8, KCTD10, KCTD13, KCTD17, KCTD5, KDM2A, KDM2B, KEAP1, KLHDC1, KLHDC10, KLHDC2, KLHDC3, KLHL1, KLHL10,
KLHL11, KLHL12, KLHL13, KLHL15, KLHL17, KLHL18, KLHL2, KLHL20, KLHL21, KLHL22, KLHL23, KLHL25, KLHL26, KLHL27, KLHL28, KLHL29, KLHL3, KLHL30, KLHL32, KLHL35, KLHL38, KLHL4, KLHL40, KLHL41, KLHL42,
KLHL5, KLHL6, KLHL7, KLHL8, KLHL9, LAMTOR1, LOC100425959, LOC100427847, LOC114674464, LOC698056, LOC698692, LOC700564, LOC715953, LOC715996, LOC716081, LOC722779, LOC722781, LRR1, LRRC41, LRRC58, LRRC75A, LZTR1, MAD2L2, MAEA, NCCRP1,
OS9, OTULIN, PCGF1, PCGF2, PCGF6, PCMTD1, PHC1, PHC2, PHC3, PLAA, PPP2CA, RAB40A, RAB40C, RAD18, RAD51, RANBP10, RANBP9, RBCK1, RBX1, RHOBTB2, RMND5A, RMND5B, RNF31, RNF7, SAMD7,
SCARF2, SEL1L, SHARPIN, SKP1, SKP2, SOCS2, SOCS7, SPOP, SPOPL, SPSB1, SPSB2, SPSB3, SPSB4, SYVN1, TMEM183A, TNFAIP1, TRIM21, TRPC4AP, UBE2A, UBE2B, UBE2J1, UBE2S, USP47, VCP, WDR26,
WDTC1, YWHAH, ZER1, ZSWIM4, ZSWIM5, ZSWIM6, ZSWIM8, ZYG11A, ZYG11B
